Organism: Homo sapiens
Source: Harmonizome dataset DisGeNET Gene-Disease Associations
Set type: disease
Association: gene-disease associations curated from genetic association studies
Measurement: genetic association by data aggregation from genome-wide association and other genetic association studies

Genes (264):
ABCB1, ABCC3, ADAM10, ADGRF1, ADRB2, AK4, AKT1, AKT2, AKT3, ALDH1A3, ALK, ANXA1, AOC1, AR, AREG, ATF4, ATM, ATN1, ATR, AXL, BAG1, BARD1, BCAR1, BCL2, BMAL2,
BRCA1, BSG, CA12, CAPN2, CASP1, CCK, CCL5, CCNB1, CCND1, CCNE2, CCR2, CCR7, CD24, CD274, CD36, CD44, CD55, CD59, CDC37, CDCP1, CDK1, CDK4, CLCN3, COL11A2, CTLA4,
CUL3, CXCL1, CXCL13, CXCL5, CYP19A1, CYP2D6, DCTN6, DOCK1, DUSP1, E2F1, E2F3, ECD, EFNA1, EGF, EGFR, EIF2AK2, ELF3, EML4, EPAS1, EPCAM, EPHA2, EPHA5, EPHB2, EPHB4, EPOR,
ERBB2, ERBB3, ERBB4, ESR1, ESRRA, ETV4, EZR, FABP7, FANCF, FAS, FASN, FAT1, FCGR2A, FCGR3A, FEN1, FES, FGF5, FGFR1, FLT4, FOXF2, FOXM1, FOXO3, FOXP3, FST, GAB2,
GCLC, GDF2, GJA1, GLI1, GPN3, GRB2, GRB7, GSDMB, GSK3B, H2AX, HDAC3, HDAC9, HOXC4, HSD17B4, HSF1, HSP90AA1, HUNK, IFI27, IGF1, IGF1R, IGFBP3, IL15, IL24, IL2RG, IL6,
ING4, INPP4B, IRS1, KCTD10, KDM5A, KIF2C, KLRC4-KLRK1, KLRK1, KMT2C, KRAS, KRT19, LIN28A, LMO4, LYPLA1, MACC1, MAP2K1, MAP2K7, MAPK1, MAPK3, MAPK8, MAPK8IP2, MCL1, MECOM, MET, MIF,
MKI67, MMP11, MMP2, MMP9, MPZL1, MST1R, MT-CO2, MTDH, MTOR, MTSS1, MUC1, MUC4, MYC, MYLK, NBN, NDUFS7, NEU1, NEURL1, NMU, NOTCH1, NOTCH2, NPAS2, NRF1, NRG1, NTRK1,
NUP43, P4HA1, PAEP, PAK2, PARP1, PCGF2, PCNA, PDCD1, PDCD4, PFKFB3, PFKP, PGR, PIK3CA, PIK3CB, PIK3CD, PIK3CG, PIK3R3, PIN1, PKD2L1, PLAAT3, PLCG1, PLK1, PPP1R1B, PPP1R2C, PRKAA1,
PRKAA2, PRKAB1, PSMD9, PTEN, PTGS2, PTK2B, PTK6, PTPA, PTPN1, PTPN11, PTPRO, RAC1, RAF1, RAG2, RASSF1, RHOJ, RMDN3, ROR1, ROS1, RPS6, S100A1, S100B, SCAMP1, SERPINE1, SERTAD1,
SFMBT2, SH3GL1, SHBG, SIRT1, SLC25A43, SMAD3, SMUG1, SPARC, SPHK1, SPP1, SRY, STAT1, STAT3, STK11, TADA3, TAFAZZIN, TAP1, TBK1, TEAD4, TFAP2C, TGFBI, TICAM2, TMED7, TMED7-TICAM2, TNF,
TNFRSF8, TNFSF10, TOP2A, TP53, TYMS, UGCG, USP9X, VEGFA, VMP1, WBP2, YAP1, YES1, ZFP36, ZNRD2

Gene list: Her2-Positive Carcinoma Of Breast
Link: https://www.disgenet.org/browser/0/1/0/C1960398
